Organism: Rattus norvegicus
Source: Rat Genome Database disease ontology annotations
Evidence codes: ISO sequence orthology; ISS sequence or structural similarity

Genes annotated directly (121):
- Adrb2 (adrenoceptor beta 2): ISO PMID:8763426 | susceptibility, ISO PMID:15265530
- Erap1 (endoplasmic reticulum aminopeptidase 1): ISO from CTD PMID:20953187
- Lta (lymphotoxin alpha): susceptibility, ISO PMID:12709814
- Carm1 (coactivator-associated arginine methyltransferase 1): ISO from CTD PMID:23143594
- Vdr (vitamin D receptor): ISO from GAD PMID:15118671; ISO PMID:17763859 | susceptibility, ISO PMID:24055231; ISO PMID:24320988 | treatment, ISO PMID:15864137; ISO PMID:20716226
- Il20 (interleukin 20): ISO PMID:21109726
- Vegfa (vascular endothelial growth factor A): ISO from CTD PMID:16385345; ISO PMID:8064230; ISS from MouseDO | disease progression, ISO PMID:20980160 | onset, ISO PMID:14962110 | treatment, ISO PMID:19995970
- Zfp141 (zinc finger protein 141): ISO from CTD PMID:20953187
- Il2 (interleukin 2): disease progression, ISO PMID:2448994
- Ap1s3 (adaptor related protein complex 1 subunit sigma 3): ISO from CTD
- Dusp1 (dual specificity phosphatase 1): ISO PMID:22924482
- Ifnlr1 (interferon, lambda receptor 1): ISO from CTD PMID:20953190
- Il25 (interleukin 25): ISO PMID:23657503
- Tnip1 (TNFAIP3 interacting protein 1): ISO from CTD PMID:19169254
- Cd40 (CD40 molecule): susceptibility, ISO PMID:21645569
- Alox12 (arachidonate 12-lipoxygenase, 12S type): ISO PMID:8304420
- Tgfa (transforming growth factor alpha): ISO from CTD PMID:7519033
- Hcar2 (hydroxycarboxylic acid receptor 2): ISO from CTD PMID:18722346
- Cx3cr1 (C-X3-C motif chemokine receptor 1): ISO PMID:17002687
- Icam1 (intercellular adhesion molecule 1): severity, ISO PMID:8094011 | treatment, ISO PMID:16181457; ISO PMID:2015706
- Vnn3 (vanin 3): ISO from CTD PMID:19322213
- Vnn1 (vanin 1): ISO from CTD PMID:19322213
- Ccl20 (C-C motif chemokine ligand 20): ISO PMID:10843722; ISO PMID:22895364 | treatment, ISO PMID:16081850
- Areg (amphiregulin): ISO PMID:15955087
- Ccr2 (C-C motif chemokine receptor 2): ISO PMID:15370700
- Il6 (interleukin 6): ISO from CTD PMID:16844318
- Tagap (T-cell activation RhoGTPase activating protein): ISO from CTD PMID:23143594
- Csmd1 (CUB and Sushi multiple domains 1): ISO from CTD PMID:20953187
- Il17a (interleukin 17A): ISO PMID:21172868; ISO PMID:23359500 | treatment, ISO PMID:20926833; ISO PMID:24286371
- Tap2 (transporter 2, ATP binding cassette subfamily B member): susceptibility, ISO PMID:17581627
- Ccr5 (C-C motif chemokine receptor 5): ISO PMID:23954573
- Lce3e (late cornified envelope 3E): ISO from CTD PMID:19169253
- Cav1 (caveolin 1): ISO PMID:12366416
- Psmb9 (proteasome 20S subunit beta 9): ISO PMID:17581627
- Alb (albumin): ISO PMID:22607558
- Tgfb1 (transforming growth factor, beta 1): severity, ISO PMID:15072741
- Cat (catalase): ISO from CTD PMID:12559600; ISO PMID:12602965 | treatment, ISO PMID:12165738; ISO PMID:24018880
- Gjb2 (gap junction protein, beta 2): ISO from CTD PMID:20953187
- Comt (catechol-O-methyltransferase): ISO PMID:24001377
- Rnf114 (ring finger protein 114): ISO from CTD PMID:20953190
- Rbp4 (retinol binding protein 4): ISO PMID:22151390
- Cyp1a1 (cytochrome P450, family 1, subfamily a, polypeptide 1): susceptibility, ISO PMID:12713578
- Il1b (interleukin 1 beta): ISO from CTD PMID:7744320
- Runx3 (RUNX family transcription factor 3): ISO from CTD PMID:23143594
- RT1-Bb (RT1 class II, locus Bb): susceptibility, ISO PMID:15009387
- Gba1 (glucosylceramidase beta 1): ISO PMID:15610510
- Tnfrsf1a (TNF receptor superfamily member 1A): treatment, ISO PMID:15998370
- Il13 (interleukin 13): ISO from CTD PMID:19169254 | susceptibility, ISO PMID:23617596
- C2 (complement C2): ISO PMID:6559061
- Tyk2 (tyrosine kinase 2): ISO from CTD PMID:20953190
- Rig1 (RNA sensor RIG-1): ISO from CTD PMID:23143594
- Ikbkb (inhibitor of nuclear factor kappa B kinase subunit beta): ISO PMID:16397523
- Sod2 (superoxide dismutase 2): ISO from CTD PMID:7744320; ISO PMID:7744320
- Il10 (interleukin 10): onset, ISO PMID:11298547
- Pcna (proliferating cell nuclear antigen): ISO from CTD PMID:10384915
- Igf1 (insulin-like growth factor 1): ISO PMID:21241374
- Fabp5 (fatty acid binding protein 5): ISO PMID:16283139
- Nos2 (nitric oxide synthase 2): ISO from CTD PMID:20953189
- Il3 (interleukin 3): ISO PMID:19889595
- Lpin2 (lipin 2): ISO from ClinVar PMID:25741868
- Serpinb8 (serpin family B member 8): ISO from CTD PMID:20953187
- Hif1a (hypoxia inducible factor 1 subunit alpha): ISO PMID:17495954; ISO PMID:23517877
- Il17ra (interleukin 17 receptor A): ISO from ClinVar
- Tnf (tumor necrosis factor): ISO PMID:16821276; ISO from CTD PMID:16844318 | susceptibility, ISO PMID:9326391
- Nfkbia (NFKB inhibitor alpha): ISO from CTD PMID:20953190
- Rel (REL proto-oncogene, NF-kB subunit): ISO from CTD PMID:20953190
- RT1-Ba (RT1 class II, locus Ba): susceptibility, ISO PMID:15009387
- Epas1 (endothelial PAS domain protein 1): ISO PMID:17495954
- Il23a (interleukin 23 subunit alpha): ISO from CTD PMID:19169254
- Ehmt1 (euchromatic histone lysine methyltransferase 1): ISO from ClinVar PMID:25741868
- Ifih1 (interferon induced with helicase C domain 1): ISO from CTD PMID:20953190
- Nampt (nicotinamide phosphoribosyltransferase): ISO PMID:22151390
- Csf2 (colony stimulating factor 2): ISO from CTD PMID:7744320
- Tlr2 (toll-like receptor 2): ISO PMID:23457721
- Il18 (interleukin 18): ISO PMID:17611614 | treatment, ISO PMID:22291810
- Nat2 (N-acetyltransferase 2): susceptibility, ISO PMID:19334527
- Cfb (complement factor B): ISO PMID:6559061
- Irak1 (interleukin-1 receptor-associated kinase 1): ISO PMID:23018031
- Il23r (interleukin 23 receptor): ISO from CTD PMID:19169254; ISO PMID:23093364 | susceptibility, ISO PMID:17587057; ISO PMID:20978829
- Tnfaip3 (TNF alpha induced protein 3): ISO from CTD PMID:19169254
- Ren (renin): ISO from CTD PMID:3540694
- Flt1 (Fms related receptor tyrosine kinase 1): disease progression, ISO PMID:20980160
- Stat3 (signal transducer and activator of transcription 3): ISO from CTD PMID:23143594; ISS from MouseDO | treatment, ISO PMID:20811392; ISO PMID:23594598
- Bank1 (B-cell scaffold protein with ankyrin repeats 1): susceptibility, ISO PMID:21989138
- Gstp1 (glutathione S-transferase pi 1): ISO PMID:21805023
- Stat4 (signal transducer and activator of transcription 4): susceptibility, ISO PMID:19500629
- Kdr (kinase insert domain receptor): ISO PMID:20071151 | treatment, ISO PMID:23732650
- Il36rn (interleukin 36 receptor antagonist): ISO from CTD
- Mki67 (marker of proliferation Ki-67): ISO from CTD PMID:10384915; ISO PMID:22499302
- Cyp2s1 (cytochrome P450, family 2, subfamily s, polypeptide 1): ISO from CTD PMID:12711469
- Clu (clusterin): ISO PMID:23522962
- Tap1 (transporter 1, ATP binding cassette subfamily B member): susceptibility, ISO PMID:11194890
- Ctla4 (cytotoxic T-lymphocyte-associated protein 4): treatment, ISO PMID:10974034
- Cfi (complement factor I): severity, ISO PMID:2973157
- Fbxl19 (F-box and leucine-rich repeat protein 19): ISO from CTD PMID:20953189
- Il13ra1 (interleukin 13 receptor subunit alpha 1): ISO PMID:14527737
- Fcgr2a (Fc gamma receptor 2A): ISO PMID:20471070
- Itgb2 (integrin subunit beta 2): ISO PMID:19812597; ISS from MouseDO
- Cp (ceruloplasmin): ISO from CTD PMID:12559600
- Crp (C-reactive protein): ISO from CTD PMID:12559600; ISO PMID:22503884 | treatment, ISO PMID:22754198
- Ptpn22 (protein tyrosine phosphatase, non-receptor type 22): onset, ISO PMID:18341666 | susceptibility, ISO PMID:18923449
- Il4 (interleukin 4): ISO PMID:15039646; ISO from CTD PMID:19169254 | treatment, ISO PMID:19729876
- Eln (elastin): treatment, ISO PMID:6893335
- Cast (calpastatin): ISO PMID:15654835
- Tlr4 (toll-like receptor 4): ISO PMID:23457721
- Card14 (caspase recruitment domain family, member 14): ISO from CTD PMID:23143594
- Zc3h12c (zinc finger CCCH type containing 12C): ISO from CTD PMID:23143594
- Mbl2 (mannose binding lectin 2): susceptibility, ISO PMID:23113841
- Cfh (complement factor H): severity, ISO PMID:2973157
- Il12b (interleukin 12B): ISO from CTD PMID:19169254
- Pttg1 (PTTG1 regulator of sister chromatid separation, securin): ISO from CTD PMID:20953187
- Tp53 (tumor protein p53): ISO from CTD PMID:10384915
- Pparg (peroxisome proliferator-activated receptor gamma): ISO from CTD PMID:10815854
- Ccr6 (C-C motif chemokine receptor 6): ISO PMID:10843722; ISO PMID:19662682
- Cdkn1a (cyclin-dependent kinase inhibitor 1A): ISO PMID:7636313
- Anxa1 (annexin A1): ISO PMID:8919037
- Cry2 (cryptochrome circadian regulator 2): ISO from CTD PMID:41242269
- Apoe (apolipoprotein E): ISO from CTD PMID:16433808 | susceptibility, ISO PMID:16433808; ISO PMID:19499236
- Traf3ip2 (Traf3 interacting protein 2): ISO from CTD PMID:20953186
- Ager (advanced glycosylation end product-specific receptor): ISO PMID:12029499
- Cadm2 (cell adhesion molecule 2): ISO PMID:21864505

Genes annotated directly: ISS from MouseDO (4):
- Sptlc2 (serine palmitoyltransferase, long chain base subunit 2)
- S100a7a (S100 calcium binding protein A7A)
- Arpc4 (actin related protein 2/3 complex, subunit 4)
- Ttc7a (tetratricopeptide repeat domain 7A)

Shown not to apply (5):
- Vdr : no association, ISO PMID:21951018; ISO PMID:24320988
- Ager : no association, ISO PMID:12029499
- Il13 : no association, ISO PMID:21349879
- Ptpn22 : no association, ISO PMID:18341666; ISO PMID:20039785
- Cfb : no association, ISO PMID:2609873

Further genes annotated to more specific terms (16):
- Pecam1 (platelet and endothelial cell adhesion molecule 1)
- Mefv (MEFV innate immunity regulator, pyrin)
- RT1-CE16 (RT1 class I, locus CE16)
- Bmp4 (bone morphogenetic protein 4)
- Gstk1 (glutathione S-transferase kappa 1)
- Gstm1 (glutathione S-transferase mu 1)
- Gstt1 (glutathione S-transferase theta 1)
- Runx2 (RUNX family transcription factor 2)
- Cd68 (Cd68 molecule)
- RT1-A2 (RT1 class Ia, locus A2)
- Mmp1 (matrix metallopeptidase 1)
- Ccl4 (C-C motif chemokine ligand 4)
- Nr4a2 (nuclear receptor subfamily 4, group A, member 2)
- Mme (membrane metallo-endopeptidase)
- Mmp3 (matrix metallopeptidase 3)
- Nod2 (nucleotide-binding oligomerization domain containing 2)

Disease: psoriasis
A skin disease that is characterized by patches of thick red skin and silvery scales.
Identifier: DOID:8893
Synonyms: palmoplantaris pustulosis; PALMOPLANTAR PUSTULOSIS; Psoriases; pustular psoriasis 2; pustular psoriasis of palms and soles; pustulosis of palms and soles
Parent terms: is a autoimmune disease of skin and connective tissue; is a primary immunodeficiency disease; is a Papulosquamous Skin Diseases
Child terms with annotated genes: pustular psoriasis 14 (1); psoriasis 2 (1); psoriasis 7 (1); psoriasis 15 (1); psoriasis 13 (1); pustulosis of palm and sole (2); plaque psoriasis (3); psoriatic arthritis (25); parapsoriasis (2)
